# NR1H4::RXRA

Organism: Homo sapiens
Source: Harmonizome dataset JASPAR Predicted Human Transcription Factor Targets 2025
Set type: transcription factor
Association: target gene-transcription factor associations predicted using known transcription factor binding site motifs
Measurement: association by computational motif search

Genes (2254):
TRPM4, H4C15, PAGE4, H3C7, KCNJ14, GRK2, NCAPG2, OR8B4, BCL11B, EGFL7, ORMDL3, CRIPTO3, MRPL37, MOCOS, PRR20E, DKKL1, NT5C1B-RDH14, ZNF679, MUS81, MOGAT3, GPIHBP1, SLC6A20, SPAAR, CHAD, TINAG,
SMIM29, KLC3, ADGRG5, POTEB3, IL25, DHX34, ZBED1, DHRSX, PXMP2, ALDH1A2, MATN1, ACTL9, OR8B12, STEAP3, HRNR, HTR1B, CCL15, SERPINH1, HSD17B4, ARHGAP30, RBM24, APLP2, OR5F1, TMEM53, ARMH1,
MT3, DUSP3, OR1A2, PRICKLE1, PYGM, MPZ, FAM167B, LHFPL5, ZFR2, SLC38A3, ABCB11, LRRC10, EPX, NKX3-2, DUSP13B, CPB2, WBP2NL, TRIM26, ODF1, NEURL2, COX7C, CYP27B1, GGA1, IFT74, CMSS1,
EID3, GASK1A, DDIAS, TSPYL4, SALL4, LOC107987479, MOGAT2, NDUFC2, ATOH8, EPB41, CD3D, HLA-DMB, DAAM2, SCAPER, DPP8, P2RX4, OR2D2, LCN2, MIOS, PRKCSH, FMNL1, MRLN, ELF3, CD300E, JAK2,
LYG2, PCDHGA8, MIX23, FGF5, SLC6A18, USP9Y, SLC47A1, XAB2, SLC2A4, TBC1D2, H2AC11, MUC21, RALGPS1, MAPK13, ATG2A, NDUFA2, OR51I1, CLCF1, TRIM54, VPREB1, MYG1, SRFBP1, MUC13, ARPIN-AP3S2, SBDS,
RBAK-RBAKDN, KRT35, TELO2, ARPC4-TTLL3, RABL3, GCC2, ANKRD42, MS4A4E, PET100, TFR2, PCBP3, HADH, FOLR2, HRCT1, PTPMT1, IL36A, TPPP2, EEF1AKMT3, WFDC10A, EMILIN1, KRT24, SULT1A2, GOLGA8H, PGA3, SAA2,
SLC6A8, ITLN2, CACYBP, SULT2B1, ERLN, MYO7B, SULT4A1, SPNS1, SIRPG, THAP5, PNPLA8, PSG6, MIA3, EPHA1, ZPLD1, IFNA2, OGFR, VMA21, SMIM21, GJB4, GOLGA8J, GOLGA8T, GOLGA8Q, GOLGA8N, CFAP157,
TAF11L7, PROP1, MAGEE2, SGPP1, OLR1, FAM3D, SLC25A6, MYCN, ST3GAL5, NPIPA2, GCM2, DKK1, MED12, KAT2A, LYPD6, TBC1D26, ARAP1, TRAF3IP2, KCNN4, RPL39L, PITPNB, ZBTB7B, TMEM255B, TMEM236, MYL12A,
A2M, PPP3R2, TSSK1B, XAGE1A, NKPD1, CPM, OR52I2, ZNF730, EDC4, EPAS1, CALHM1, TMEM95, KIF21A, ZNF835, NAT8, SLC13A1, ZNF181, GAGE2E, PCDHB11, IGFN1, PDK3, LRIG2, RNF123, LAMP5, MAST4,
ATP13A5, CYP2C19, EVL, TK1, IL10, DEFB121, ZNF513, TRMT10A, SLC38A1, OR52M1, HSPB7, LRP5, CPLX3, SCIMP, RSRC2, ARL6IP1, QRICH2, ZNF276, MSMB, NEFL, KCNE4, ATG16L1, DOK7, SMR3B, MAP4K5,
FASTKD1, ARHGEF7, HSPB9, LPAR5, OR2AT4, NOBOX, ELAVL1, PLAA, TMEM205, CHL1, DBN1, EMP1, LCE3A, ASS1, MAP3K8, TOX, CCL13, MECR, HRC, RAPGEF6, IL9R, SLC25A2, GGCT, DDX50, IRX6,
BLTP3B, OSBPL2, ITGBL1, GPR179, TEX35, LHFPL2, HAX1, VBP1, BTC, FNDC1, CES3, LCN15, FAM120AOS, KCNK16, DGCR2, IL36B, SLC24A4, DAG1, SAFB, SPRR1A, TTC12, VCPIP1, TCEAL6, PYGO2, PCDH8,
ABCC3, ZNF395, PPY, CD9, REXO2, CCDC166, RFC4, TMEM41B, RAB43, P2RX7, P2RY6, CHIT1, PRKD2, PDIK1L, DCAF5, HPX, RAD51D, FNDC8, COL20A1, CTSE, TRIM33, CNDP2, PRDX1, SLC4A10, ICMT,
GABRB2, TLR10, KCNJ5, CTSW, TMEM101, DDI2, KRT16, FITM1, PMP22, FAM227A, CBY1, SERPINC1, NOXRED1, PMFBP1, PRPF38B, DEFA1B, DEFA1, CHAMP1, TANK, CHCHD2, DGUOK, SPMAP1, PTGDS, CNTN1, NANOS1,
SPATA17, TSNARE1, FAM110A, OR6N1, RPUSD4, SIRAL1, GAST, UQCC1, MSH3, POLR3A, MTCH1, LHFPL7, PPP2R5B, RAB35, TIMM17A, KRT17, KLK6, ARHGEF16, KCNK4, SOAT2, SIGLEC9, CYP2C9, ZC3H12A, NKX6-2, DNAAF2,
BLOC1S5, SBSN, DDX4, SLC2A11, ZNF296, ISLR, OTULINL, TRIM6-TRIM34, ANXA8L1, TAPBP, PCP4L1, GPRIN1, PROC, NFYC, KIF20B, TOM1, GDA, ALKBH7, ERCC2, TBL3, RRAS2, SLC16A6, EVC, RPL34, FGF22,
TYRO3, ZNF148, LDHD, TEX53, ETFB, OR56A4, USP19, ATP5IF1, SLC23A1, OSCAR, NDUFA3, NCAPH2, SAR1B, TLK1, ADAMTS15, FLOT1, KLLN, MLDHR, PSD2, CRTAC1, SLC26A5, ZNF862, NDUFB9, TMEM239, ZNF717,
DNAJC5, PWP1, SEC14L1, EXOC3L2, FANCC, SLC39A7, POLK, GREM2, STK25, LTBP1, TBX21, IDO2, METTL5, ZNF630, PDZRN4, IFITM10, LRP1B, TMPRSS4, AACS, SMAD1, H2AB2, STRC, CEACAM19, NAGLU, GARIN3,
OR5B17, DISP3, CBX8, PSMB11, SLC45A2, TXN2, TMEM210, RGS9BP, MAPK6, SERPINB12, PCDHB1, TBC1D7, NEUROD2, RNF103-CHMP3, PPP2R2C, THRSP, SLC9A5, SLC6A2, SMCO2, TOMM5, YDJC, IL23R, BTN3A3, KCTD8, ABCG1,
BOC, GGTLC3, SLC7A10, DSE, C1D, PRDX3, RETNLB, RNF183, TDP1, ANKRD44, TMPRSS3, RIOK2, LENG1, TATDN1, PLCXD1, CENPL, SPAG11B, HSPB2, RPL4, TARP, S100A9, SLC4A2, LRRC10B, FAM229A, EIF4EBP3,
MPLKIP, WAS, RBCK1, RBPJ, SFXN3, NEU4, NCF2, MISP, SFRP2, TDO2, PLEKHB1, DEFA4, RASSF6, GALNT15, WDR44, UROC1, SNX18, H4C7, SULT1A1, WDR4, NDUFV3, CDYL, ANO2, SEH1L, CAVIN3,
PSMB2, TSPY10, URI1, TEK, ARHGAP22, MSS51, EDN3, SLC16A1, NDST1, CHAC2, CDON, DNASE1L3, SELL, SNN, RAD50, CLIC3, LMNB2, ABCC6, CHORDC1, SLC38A10, KIF2C, SH2B3, KRT77, SMARCD1, INHBE,
FRMPD2, SGCZ, RETSAT, NSD1, ZDHHC7, DAPK2, MMACHC, OR51S1, OR10H2, PLA2G6, CD82, CFB, RPL26L1, IRF3, NANOS2, TRIM35, NT5E, AMPD2, XRCC4, SYNGAP1, SLC35E3, TBC1D8B, SLC7A3, PRR33, CACNG5,
SERPINA2, OR5W2, ADH1A, BUB1B, HDGFL2, GAS2L3, CHPT1, EFCAB3, DPPA3, ZNF30, FCRL6, RNFT2, ZNF232, SLC27A5, AMN1, PGAP6, KLF9, CCNYL1B, EIF3B, HOXD3, MAP3K19, MUC22, NPIPB9, DAGLA, CDK14,
GOLGA6D, GOLGA6B, OR10W1, FASTKD3, STAB1, CHURC1-FNTB, SLTM, EDF1, PFKFB2, QRFPR, LANCL3, GNG3, REM1, CXCL3, LARP1B, ACKR5, CIC, GMDS, GPX2, TEX50, BOK, SPATA19, LELP1, ZNF212, AKAP5,
CXCL9, ODF2L, UHRF1, ARRDC5, CCNYL1, LLGL1, TMEM109, ETDC, HTR4, KCNJ2, MMP2, ATAD5, SNX8, SNTN, AGMO, OR1M1, ISG20L2, METTL25B, SEMA4B, CRK, ZAR1, TREH, SHOX2, TCEAL5, WNT3,
WNT9B, CCL27, LGALS13, RNASEH2A, PWP2, NPIPA8, ENAM, SPATA2L, SYNGR1, OSBPL10, MMP7, SRPK3, CRLF3, CD48, ST8SIA2, CEP131, BFSP2, PTMA, CUZD1, DPT, FCER1G, HSFX1, COQ8A, DMXL2, DUSP13A,
SIRT5, STK17B, TMEM8B, HIP1, TATDN3, ITIH3, DOK3, PSG4, RHOXF1, TLR5, ZNF814, ARHGAP25, ZNF727, AXL, SSR4, KANSL1, CNTNAP1, SHISA4, TOX4, SYNE4, CLDN24, FRMD8, C5AR1, WWC3, RXFP1,
NKIRAS1, ENTPD3, LRRCC1, FSIP2, SOCS2, NKX2-2, DGCR6L, SCN2A, RESF1, PRAC1, CA4, PHLDA1, ABHD8, TTR, YWHAH, PAQR4, AARD, CEACAM18, OR9I1, DDR1, AFMID, TGFB1I1, BAG4, LSM1, PRAMEF6,
IMPG1, BLCAP, MYL3, DNTT, DPEP3, TAF6, FRY, RFPL2, SNURF, UQCRC2, ZNF132, OR2T33, GJC3, RAB3D, CETP, CERS6, RNF207, OCLN, TMEM229B, KRT37, CFAP141, EDEM3, NTS, NPIPA3, CERS3,
WASL, FLT3, EPPK1, OR10AC1, UCN, OS9, UBE2S, IL1R1, PUM2, LGALS16, R3HDML, PEX7, XG, IL21, GLIS3, MS4A3, VPS11, ZDHHC13, NPRL3, STAMBPL1, PNMA8C, PODXL, NMT1, CYRIA, SIGLEC16,
TRIM39, MUCL1, LYSMD1, IFNA14, GRIA2, ELMOD2, ZNHIT3, SHMT1, GPT, SERPINA1, DUSP29, KCTD7, SIGLEC11, H2BC14, FZD9, MSANTD1, MSR1, RASSF4, WFIKKN1, NUDT8, PGAP3, KRT76, MAGIX, CDCA4, LIN28A,
SNAP23, ZNF106, ARHGAP9, FLVCR2, DDX10, KRT81, HBG1, TNS4, TRPV1, PGAP1, NTPCR, NLRC3, ASPRV1, SMIM35, KCNMB3, PPIP5K2, GIN1, MTTP, RDH16, MLF2, PDXP, CTNNA1, IRF6, TMEM121B, TTC34,
GRXCR2, UBE2D2, PDE6D, NCKAP1L, TF, RGS2, CD22, CCL16, LCAT, SERP2, ZNF24, NRBF2, MRAS, PEX5, CD300LG, MS4A8, NSUN7, SLC25A18, CAVIN2, SPINK8, STRIT1, NEUROG1, KRT4, UBXN10, CCDC22,
KCNJ1, EPG5, CD160, STX16, VARS2, HSPA5, OR1A1, CALCA, CYP1B1, SNRPG, SOD2, PFKFB4, TCF7L2, WDR24, DNAJB9, NPSR1, PON2, SLC7A4, FAM47E-STBD1, PTGER3, NPAP1, SLC12A8, RLN3, CYBA, GPR160,
HADHA, MARCHF7, CDH15, ZNF546, ZNF268, GP6, METAP2, MEGF8, THUMPD2, OR9Q1, OR56A5, PPP2R5E, FAAP20, RDH14, SERPINA6, STK26, BLOC1S2, NPBWR2, GNL3L, LRRC59, LEPROTL1, OR5J2, AKR1C1, TMEM170B, MUC17,
RSPO1, FSCN3, TSPO, LIN9, XIRP1, AMY2A, ZNF675, DPYSL3, CUEDC2, VMAC, ZNF79, ZFP91, LPXN, SRSF1, CCDC85A, GAN, MUC5B, POLR3H, NTMT1, CLK3, OR11L1, OPLAH, UMPS, EHBP1, MED4,
GRAMD1C, ZNF160, USP3, SPATA25, MBD4, SDCBP2, FBXO6, GPR25, CXCL2, PPARA, DALRD3, ZFPM1, BOD1L2, PCDHA6, WDR73, CAPZA3, PLCZ1, LHB, CPNE1, ARHGEF10, PCM1, CCDC196, CRKL, TIMP3, ZNF501,
LRRC47, EPB41L4A, SLC49A4, ABCD3, DHDDS, CDKN1B, PGK2, GRIA3, LCE3D, CLCN6, MTHFR, LINC02268, FGF1, CEACAM6, UXT, TMEM119, SERINC4, SPATA21, IRF7, MEF2A, CHADL, VWCE, HERC3, HMGB2, CDC5L,
LRRC28, TTC23, POU6F2, IPO13, ZNF792, KRTAP13-1, BCAM, ETHE1, CHRNB4, SPATA7, MATR3, TREML2, SOX10, TMIE, GPHRA, ZHX2, ZNF566, GFRA2, ARR3, THOC6, MYCBP, DEFB119, GATD1, OR1D5, OPN1MW3,
TAS1R2, LRRC8C-DT, TWIST1, UBXN1, TBC1D3I, PTK2B, LAMA4, BBC3, STAT5B, FCMR, USF3, SSX4B, PPP4R3B, NLRP10, CDK18, OLA1, CTSF, CORO1C, PPARG, KIAA0930, CARD6, ARHGAP20, RTEL1, ANKRD42-DT, PUF60,
JPH3, RGL4, FAM162A, TMEM60, GBP1, SEPHS2, SDF4, ZNF789, TTC24, PRAMEF10, KRT38, DEFA3, ZC3H6, TMEM140, HTR6, PLEKHO2, SNX19, CIMAP2, TUBB4A, PLAAT4, PDCD6, CREB3L4, CLN5, PTPN1, SLC1A5,
PRSS55, H1-8, MKRN2OS, SIGLEC7, BPTF, FAM47C, ZNF678, NOL4, IZUMO3, ASPSCR1, ALDH1A3, OR10K2, MUC20, ABHD3, MIB1, NAT14, LSMEM2, TM2D1, NUP155, CCNI, IL27, MYEF2, SLC12A1, MRPS15, GH1,
OAS1, CBFA2T2, LIX1, KCNK7, CEP85, BIK, TIMCC, GPR15, OR2A14, DYNLT4, ADAM18, TAS2R43, PHF24, DEPDC5, OR4A16, GALNT8, JRK, GLT1D1, OR51T1, LGALSL, AMZ2, SMIM41, RASA4, RASA4B, FCRLA,
CDK5RAP3, NOTUM, HSD17B7, SLC25A37, SFTA2, PCYT2, PPP4R1, CES5A, TXNDC2, PCDHGB7, ETF1, CDKL4, SND1, TGIF1, FRG2B, FRG2, APLP1, GPR84, GDNF, FMOD, KATNIP, TAAR5, E2F5, POLD4, TBC1D21,
B4GALNT3, TPST1, SLC46A3, ZNF385B, CD1D, MSANTD4, ACTBL2, GTF2H5, DCAF10, TREML4, PLXNB3, GLT6D1, NBPF26, NOTCH2NLC, MAP3K4-AS1, CUTA, PIKFYVE, IDH1, TMPRSS11E, YJEFN3, HMGB1, HLA-DOB, PIP4K2A, NDUFA13, TSSK6,
EFNA3, BYSL, MED20, ZNF439, FRMPD3, MIB2, MARVELD3, CFAP46, PROM2, HPCA, RANBP3L, IL38, ATP2B3, CCL26, ILDR2, MAEL, OR6C74, LHX9, TAF1L, DDIT4, SLC47A2, FAM170B, AVPR1A, SPMIP11, TNNI2,
BTN2A1, OR4X1, SULT1A3, ACP2, ALLC, ARHGEF37, PDE12, PATJ, RFC2, SFTPA2, NEK3, TIMM8B, PXK, PDE6H, ADIG, NOTCH3, ADAMDEC1, VCX, GOLGA6L6, GOLGA6L1, GOLGA6L24, GOLGA6L26, RAB9A, GP9, ZNF487,
DISP1, KCNS1, NFRKB, PLEKHA6, RNASE1, MS4A12, RNASE12, ACOT13, TDP2, CRIP2, KIFBP, EXOC3L4, CHIA, PPEF2, CACHD1, TUT1, SLC25A41, TRIM66, EIF3A, CFHR5, NEU3, ZFAND3, SNRNP70, SMTNL2, RBBP7,
WDR72, MIPEP, SPACA4, PRR30, ZNF354A, ATP5F1B, HSBP1, GSTCD, NFU1, KIAA1671, ANKMY2, INPP5B, TTC9, KCNAB2, UBE2J1, DEXI, OR6C75, PIGQ, NHLRC4, CKMT2, MAGEA11, DMTN, MC1R, KATNAL1, OXGR1,
WDR55, MSANTD2, OSBPL7, STAT6, POFUT2, TAS2R38, SFTPB, PIAS1, DTX4, GPX5, ERGIC1, JAGN1, PRDM4, CPT1A, TMEM178A, RASIP1, CLEC11A, HSP90AB1, TBC1D2B, SH2D7, OR2AG1, PLEKHG4, XKR9, LACTB2, FUCA2,
NCKAP5, SNAP47, DCST2, DCST1, CAPZB, UQCRQ, SLC22A5, MRPL15, TSSK2, REM2, PAQR8, RRP15, STC1, ARSG, HNF1A, PET117, PRAMEF13, ST8SIA4, SLC46A2, ADAMTSL3, SLC30A4, H2AP, NES, HSD17B2, ZNF112,
FRA10AC1, PTPN13, VPS39, TAS2R5, FAM184A, GNPDA1, RBL1, MRPS35, AQP8, SHISAL2A, ANP32E, KRT19, TRIM47, TYROBP, GEMIN7, PEX12, SMC5, EXOSC5, OR4Q3, RAB3GAP1, DNAJC11, MEIKIN, TNN, NRXN1, SBK2,
LRRC75A, CAMKK2, RGS17, SLC29A3, TRPC7, SPATC1, PRPS2, TEX22, ZNF844, PIGA, TMUB1, IGDCC4, BTBD2, KRTAP21-1, ZNF511, SLC22A25, TIFA, PPEF1, TUBB2A, KRT72, ASTN1, CHRDL1, HBS1L, SKAP2, OBP2B,
CTDSPL2, SHF, G6PC1, PLEKHM2, TMEM252, CARD9, AP4B1, MNMIP1, MYCBP2, SPRTN, GOT2, MAGEC2, CKS2, CXCL14, GK3, OR5P2, OR2Z1, CHST11, SLC12A6, OR8G3, CYB5B, APBB1IP, ALKBH4, LRWD1, PLA2G2D,
TIPE2, TNFAIP8L2-SCNM1, DMTF1, OR8S1, ATP1A3, BLTP1, NCOA3, PTGIS, ANKRD40CL, NTNG2, CHCHD3, USP50, C4B, C4A, FGFR3, DNAI1, PADI6, TNFSF10, RTCB, DNAH7, SACK1A, SLC4A1, TBL1XR1, TMEM191B, TBC1D3G,
DUT-AS1, PPP2CA, UTP14C, TCL1B, AOAH, CCR9, SNX12, PLCL1, ZNF547, WDR97, TSKU, PKP3, PTEN, UGT2B17, SDR39U1, FSCN1, SIN3A, GNAI3, ARAP2, TRIM40, GADL1, HOOK2, LGR6, OVCA2, OR11H4,
SRGAP2B, CLSTN1, PRAMEF14, FGF19, OBSCN, CDCA5, ZFPL1, TROAP, WDR81, ZNF883, SYT13, SMIM38, OR10R2, HIC2, ZMIZ1, KNTC1, TMF1, SLC25A21, KPTN, KRT10, ASPA, GYG1, GMPPB, RNF121, XNDC1N,
MPEG1, ZNF142, PDE6G, COXFA4L2, CSDE1, VSTM2L, FGF6, DDB1, ODAD3, ZNF585A, ZNF350, KRT12, ADAMTSL4-AS2, NLGN3, SASH3, ADCY5, PFKFB1, NTM, MIS18A, SCYL1, NIBAN1, RXRB, ENPP6, KRTAP12-1, CPXM2,
OR4K13, HEBP1, ITGA5, PLS3, ADCY2, EYS, MBOAT1, SYNDIG1L, HSD17B1, KLHDC7A, BUB1, ALDH1A1, GADD45B, LRRC66, DGKK, VSIG1, H2BC4, NBPF4, PRKRIP1, ALPP, LRRC38, MTHFD1L, DEFB1, TTF2, LY6H,
CALB1, CRCT1, DRC11L, GTSE1, PIGZ, PTPRK, HMGXB4, NXNL2, CALHM2, PDE4D, SMR3A, ZNF140, PPFIBP1, ANAPC11, LMF2, SMAP1, KBTBD4, PRKG2, MPP2, USP18, KCNC3, KRTAP24-1, CYTH1, GNGT1, SWSAP1,
LRRC9, ALDH3A2, KIF21B, STRA8, MAFF, IGSF5, FAM156A, SLC6A12, TOR4A, DCD, CDC16, ISL1, KRT82, GSTM3, PPP6R3, EXOSC4, CXCR5, HNRNPCL4, KRT1, DYNC2LI1, CRACR2A, LSM10, C1R, OR2F2, OR5B3,
SPTBN5, ANKRD39, ANKRD23, SAMD10, CAPN11, ZNF285, CAVIN1, PTGS2, TBP, TIMM9, TRIB3, GLOD4, MRM3, ZC2HC1C, SLC50A1, TGOLN2, CHAF1A, CREB3L3, PYDC1, OPRD1, TTPA, SHCBP1, RAD51, ERC2, PACC1,
ARHGAP36, CAPNS2, PNMA8A, OR52A1, YIPF2, TIMM29, RBL2, IPO9, GYS1, RUVBL2, PTPN21, ESAM, TCF23, MICALL1, SSH2, FBXL13, ZNF674, SASS6, TRMT13, GPR83, KIAA0513, KHDRBS1, ACVR2B, LGALS3, KRTAP10-6,
FIGLA, MTERF2, CNKSR1, ATP11A, BLVRA, RHOBTB2, MED7, MYOG, EIF3H, LMO7, CUL5, CCDC146, KCNA7, ABTB1, CDX2, SLC3A2, POLR3E, ALDH4A1, BMAL1, CXCL6, L2HGDH, DMAC2L, LARS2, FAM187B, NDRG1,
ARID3C, ECHDC2, XXYLT1, VSIG2, MTSS2, CMC4, NDUFB7, GOLGA6L22, GOLGA6L25, CCAR2, GMPPA, HAP1, GJA4, VEGFB, KLF11, VTA1, SLC66A3, SLC6A7, SNAPC5, EPS8, INTS15, TWF2, SLC22A7, KCNH8, KRTAP7-1,
PCYT1A, ZGPAT, PRKAR1B, GPR55, CSTF3, C1QC, EFCAB11, MYO10, FANCF, TMEM250, RERG, RORC, TRAPPC3, CCDC28A, SUGCT, LIG4, ABHD13, ACTMAP, TRPV4, DTD1, SLC2A8, KRT80, PON3, MYEOV, DMAP1,
TSPOAP1, SNCB, B3GLCT, REXO5, HNRNPF, SAMD4A, KRTAP4-12, ADPRS, SRGAP2C, SRGAP2, AGAP9, AKAP9, THEM6, CDK5RAP2, ZNF606-AS1, OR13A1, CXXC4, POPDC2, GMNN, LRP8, EPHA8, NXNL1, CHRFAM7A, GAL3ST1, CDH6,
RHOT2, PGLYRP1, CHRNB1, MYL6B, RMI2, ZNF14, RPS6KB2, MORF4L1, TMEM89, CCDC197, ST6GALNAC6, TYW2, PDE4C, SPATS1, SDHB, NAA60, ZNF597, TPD52L3, BCS1L, BTK, RDH5, OLFML3, HLA-DQB2, WDR45, SLC32A1,
TRIM5, OR56A3, NSUN5, ALG14, REEP4, MPPED1, BPHL, CTNNAL1, OR2M4, NUDT19, SLC34A1, RNF138, BRPF3, ZFAND6, CCNB3, SLC6A15, GKAP1, RPL15, RSPH10B, PTPN20, SAPCD1, FETUB, DNAJC18, FTSJ1, ADAMTS20,
STARD13, PTPRJ, CLCNKB, CNRIP1, ACSM3, HECTD4, SAA2-SAA4, SYAP1, SPATS2, WNT2B, ZNF470, DRICH1, LRRC31, ATP11C, PGCKA1, RARG, IFNGR1, CCDC194, PLPPR2, DVL3, ENSA, SMIM1, OR4F15, RIPOR1, DCHS1,
OR11H1, OR11H12, ZNF226, MZB1, SATB2, DEFB134, VWA3A, MSH4, AGAP2, AGBL4, ELAVL4, CFAP57, DUOX2, DUOXA2, GDAP1L1, ZNF280D, OR4C5, SNX17, EIF2B4, CALML6, GOLGA8S, MUSK, CFAP97D1, EMCN, SLC51B,
SPINT4, MAGEB1, HOOK1, MYOC, IFIT2, NCR3LG1, TWNK, TEX12, CLTA, SLC45A4, KEL, COG7, TLDC2, TIMM10, AMT, TRAPPC13, SHLD3, CARTPT, MGST2, ZBED8L, ACOD1, CCDC136, ELP3, GGTLC2, ADAMTSL2,
ATP1A4, KCNJ8, SPRING1, PHF7, SV2B, UGT2B10, VCX2, VCX3A, TMEM161B, FAM174B, IWS1, SAXO2, EFL1, LYPD6B, KRABD5, PRSS8, EIF1AY, CCDC163, PADI1, OR5D14, ZNF689, DLGAP5, CSF3, ADRA1B, POMC,
KCNK1, AMOTL1, FAR1, SLC7A13, PHF2, CRBN, GARIN2, RNF130, MREG, UNC13D, UBE4A, IL18BP, WAPL, LRIG3, DHX30, INF2, MKRN2, PANK1, USP35, KCTD21, GPNMB, BAMBI, RLF, MESD, GK5,
ELMOD3, CA14, IFNA21, ZACN, UGT2B28, COMMD10, TEKT3, CCL18, NBAS, CEACAM20, CLINT1, SACK1E, PAX3, ZNF461, MFSD11, CRABP2, GZMB, IGFL4, ARRDC3, CCZ1B, CABP5, SLCO1B3, PIH1D2, NKAPD1, TTC7A,
NUSAP1, WSB2, KPLCE, FMNL3, TRIM11, HHLA1, FRRS1L, OR5L1, MYF5, NKD1, CITED2, PXMP4, PRX, CYRIB, SYT12, KRTAP21-2, RAB6C, CELF1, NDUFS3, RD3L, NPB, UBE2L3, RIBC2, SMC1B, PRAMEF11,
CLEC2L, EOMES, ZGRF1, MMRN1, CD300LD, PPIH, TOP2B, PSTPIP2, OR5BS1, KCTD11, RBP7, MAGEC1, ITGA6, TAOK2, PLA2G4D, GPRIN2, APOE, RNF2, KRTAP20-3, UBXN6, LYPD1, HLA-DRB3, AICDA, EIF2S2, CSK,
AUNIP, ZSCAN10, FRMPD1, RTN4RL1, NT5C, ZSCAN18, U2AF1L4, ICAM1, ARL13A, OR1S2, KCNB2, SMARCD3, DNM3, PRKRA, PJVK, DBR1, DRC5, GAGE12C, GAGE1, GAGE13, GAGE10, GAGE12H, GAGE12J, GAGE12D, GAGE12E,
GAGE12F, GAGE12G, GAGE2A, SPACA5, GTF3C5, TMEM102, LLGL2, PDGFRB, ARHGDIB, SEC61G, KITLG, KRT23, CTRB2, ZNF491, GPRIN3, CPQ, SLC7A1, FBXO24, UBP1, IMPACT, MRTO4, EMC1, APOL3, NAP1L2, TSTD1,
FARP1, ATRIP, RNF152, FCGR3B, GCSAML, SNRPD2, QPCTL, VSIG4, ZFHX2, THTPA, CACFD1, ERLIN2, CD47, FAM174A, ARHGDIA, RPS6KB1, TUBD1, HSPA6, SPPL2C, ACOT7, LY6G5C, DUSP12, METTL9, CES2, CIAO2B,
ZNF22, BGLAP, CCDC68, NIPAL3, XAGE3, BPIFB6, METTL27, CCDC174, PLA2G2E, TAF11L6, TAF11L3, TAF11L4, CYSLTR1, NBPF6, RAB20, CHD4, MROH2A, ABCC9, TMEM86A, SIAH1, NUTM2D, ZSCAN25, PIGK, MASP2, TTC21A,
HIP1R, PKN3, FGL2, TAB3, NPTN, CYP1A2, DCHS2, DNAJA1, APTX, TMEM183A, YIPF7, RDH11, IQCE, HAS3, ETV3L, TES, TAF11L2, THOC5, SUSD6, PTGR2, ZNFX1, TNFRSF17, SPHKAP, CCDC125, BGN,
SPAG9, TMEM97, ARID3B, PIGH, HMG20B, LRTM2, CXCR3, SMCO1, SSUH2, GTPBP6, NUTM2B, NUTM2A, NECTIN4, SYT14, ID3, CLDN14, DDX20, SDHAF4, TNFAIP2, ALKBH1, SLIRP, ALG9, FKBP14, KIF16B, IQCF6,
KCTD4, RP9, BBS9, REC8, FYRD1, BID, NDN, DEFB130A, DEFB130B, ZNF225, CIMIP1, CSNK1A1L, ARHGAP10, CMTR2, BPIFC, RIOK3, AIFM1, HAGH, CPLANE1, ZFY, EMC4, NPTX2, LRRC74A, ANGEL1, SLC25A29,
APOA5, PUM3, PPP1R3A, PRAMEF17, HDAC11, SSU72L2, SSU72L1, SSU72L4, KIF26A, OPN1SW, ABHD14A, LMO4, NNT, CEMIP2, APOL1, MAN1A2, SGCG, SRC, DCLK3, PADI4, SIGLEC14, SIGLEC5, BMP1, RRAD, UBA7,
ROGDI, TMEM11, LIMD1, IQCF5, HELZ2, SLC41A2, TECTB, ERCC6L, COL26A1, SLC10A3, ABCG5, BAALC, RAB5C, COMMD4, MMP16, TRPC4AP, HDAC6, CCR7, PCDHB16, ZBTB42, AKT1, TOE1, PLA2G4F, SLC14A2, C1QTNF8,
NFKBIA, KRT32, NPHP3, RBMXL1, KYAT3, PRLHR, PPP1R35, SIM2, HTR2B, ZNF322, ZNF365, TMEM138, RSPO4, SLC9C2, NIM1K, FRMPD4, MEP1B, FAM169A, ETS1, CFAP44, DUSP16, C8A, EMC10, LCK, RAP2C,
SMARCA5, LUZP1, CLCA2, TMEM235, S100A7A, PRPS1L1, MEA1, TRIM32, REPS2, OR2M5, CRYBG3, SELENOW, TYW1B, IFNA10, CMTM2, NLRP2B, OR5AN1, TCN2, PROX2, LRRC43, SPANXA2, CD80, IDI2, NLN, TMEM147,
SLX4IP, PRKAG3, UBXN8, KCTD15, ZNF433, MEPE, TMEM132B, ZFX, GSX2, CCM2L, HEATR5B, GPATCH11, PNKP, HELB, ITGB7, AGL, BATF2, ENDOV, GUSB, IFIT3, ERN1, KDM4C, IFI27, TXLNA, CCNDBP1,
C1QB, TMEM82, SLC7A5, CYB561A3

Link: https://jaspar.elixir.no/matrix/MA1146.2
